abnormal urine nucleotide level
Mus musculus, Mouse Genome Informatics, Mammalian Phenotype annotations of single-gene genotypes

any change in the urinary level of glycosamines consisting of a nucleobase, a five-carbon sugar moiety (ribose or deoxyribose), and may be mono-, di- or triphosphate; this definition includes cyclic-nucleotides (nucleoside cyclic phosphates)

Identifier: MP:0011476
Parent terms: is a abnormal urine homeostasis

Genes whose perturbation gives this phenotype (4):
- Pnp (purine-nucleoside phosphorylase): Pnp<e>/Pnp<e> PMID:2516826; Pnp<f>/Pnp<f> PMID:2516826
- Gy (gyro deletion region): Gy/Y PMID:3460077
- Npr3 (natriuretic peptide receptor 3): Npr3<tm1Unc>/Npr3<tm1Unc> PMID:10377427; Npr3<tm1Unc>/Npr3<+> PMID:10377427
- Phex (phosphate regulating endopeptidase homolog, X-linked): Phex<Hyp>/Y PMID:3460077
